Organism: Homo sapiens
Source: miEAA, GO Annotations indirect mature

microRNAs (16):
hsa-miR-222-3p, hsa-miR-548aq-3p, hsa-miR-3190-5p, hsa-miR-5582-3p, hsa-miR-548j-3p, hsa-miR-548x-3p, hsa-miR-1-3p, hsa-miR-548am-3p, hsa-miR-3922-3p, hsa-miR-4743-5p, hsa-miR-4726-3p, hsa-miR-193b-3p, hsa-miR-548ae-3p, hsa-miR-548aj-3p, hsa-miR-548ah-3p, hsa-miR-3176

microRNA set: thiosulfate transmembrane transporter activity (GO:0015117)
